Organism: Homo sapiens
Source: Harmonizome dataset DisGeNET Gene-Disease Associations
Set type: disease
Association: gene-disease associations curated from genetic association studies
Measurement: genetic association by data aggregation from genome-wide association and other genetic association studies

Genes (13):
- ACE (angiotensin I converting enzyme)
- APOB (apolipoprotein B)
- B2M (beta-2-microglobulin)
- CETP (cholesteryl ester transfer protein)
- HLA-DRB1 (major histocompatibility complex, class II, DR beta 1)
- IL6 (interleukin 6)
- MMP13 (matrix metallopeptidase 13)
- MMP2 (matrix metallopeptidase 2)
- NOS3 (nitric oxide synthase 3)
- NPPB (natriuretic peptide B)
- SERPINA5 (serpin family A member 5)
- TTR (transthyretin)
- XRCC1 (X-ray repair cross complementing 1)

Gene set: Triple Vessel Disease
Link: https://www.disgenet.org/browser/0/1/0/C0856738
